pituitary adenoma 3
Rattus norvegicus, Alliance of Genome Resources disease annotations

A pituitary adenoma characterized by development of predominantly GH-secreting pituitary adenomas but also in some patients ACTH-secreting adenomas that has material basis in somatic mutation in the GNAS gene on chromosome 20q13.32.

Identifier: DOID:0112010
Synonyms: PITA3; pituitary adenoma 3, multiple types
Parent terms: is a pituitary adenoma
Evidence codes: IEA electronic annotation

Associated genes (1):
- Gnas (GNAS complex locus): implicated via orthology, IEA based on GNAS (Hsa)
